Relations of Homo sapiens SYN2 in curated interaction databases, through Pathway Commons

SYN2 interacts with ACTB (HPRD) [PMID 9463375]; ARMC1 (IntAct/BioGRID) [PMID 26186194, 28514442, 33961781]; CAPZB (BioGRID) [PMID 35271311]; CHRM4 (IntAct/BioGRID) [PMID 28298427]; CYFIP1 (HPRD) [PMID 9463375]; DGUOK (IntAct/BioGRID) [PMID 26186194, 28514442, 33961781]; DNAAF2 (IntAct/BioGRID) [PMID 26186194, 28514442, 33961781]; DNM1 (HPRD) [PMID 9463375]; DUSP2 (BioGRID) [PMID 33961781]; GPM6A (BioGRID) [PMID 33961781]; HAX1 (IntAct/BioGRID) [PMID 26186194, 28514442, 33961781]; HSPA8 (HPRD) [PMID 9463375]; IQCB1 (IntAct/BioGRID) [PMID 21565611]; MAPT (IntAct) [PMID 35063084]; NCKAP1 (HPRD) [PMID 9463375]; NOS1AP (BioGRID/HPRD) [PMID 11867766]; PDCD6IP (BioGRID) [PMID 35271311]; PFN2 (HPRD) [PMID 9463375]; POLL (IntAct/BioGRID) [PMID 26186194, 28514442, 33961781]; PRKACA (HPRD) [PMID 10571231]; PRNP (IntAct/BioGRID) [PMID 29791485]; PSMC3 (BioGRID) [PMID 11032911]; RACK1 (BioGRID) [PMID 22558273]; ROCK2 (HPRD) [PMID 9463375]; SYN1 (BioGRID/HPRD) [PMID 9463375, 10358015].
SYN2 interacts with SYN3 (BioGRID/HPRD) [PMID 10358015, 33961781]; USP53 (BioGRID) [PMID 35654790]; YWHAB (BioGRID) [PMID 35271311]; YWHAE (BioGRID) [PMID 10358015]; YWHAG (BioGRID) [PMID 35271311]; YWHAZ (BioGRID) [PMID 10358015].
SYN2 is in a complex with ACTB (CORUM) [PMID 9463375]; CYFIP1 (CORUM) [PMID 9463375]; DNM1 (CORUM) [PMID 9463375]; HSPA8 (CORUM) [PMID 9463375]; NCKAP1 (CORUM) [PMID 9463375]; PFN2 (CORUM) [PMID 9463375]; ROCK2 (CORUM) [PMID 9463375]; SYN1 (CORUM) [PMID 9463375].